Relations of Homo sapiens C12orf75 in curated interaction databases, through Pathway Commons

C12orf75 interacts with C1QL4 (IntAct/BioGRID) [PMID 28514442, 33961781]; CCNL2 (IntAct/BioGRID) [PMID 28514442, 33961781]; CCR1 (IntAct/BioGRID) [PMID 28514442]; CERS2 (BioGRID) [PMID 33961781]; CXCL6 (BioGRID) [PMID 33961781]; DHRS3 (BioGRID) [PMID 33961781]; DUSP22 (IntAct/BioGRID) [PMID 28514442, 33961781]; ELAVL1 (BioGRID) [PMID 19322201, 29931370]; FYTTD1 (IntAct/BioGRID) [PMID 28514442]; GALM (BioGRID) [PMID 33961781]; GPRC5D (BioGRID) [PMID 33961781]; HOXB5 (IntAct/BioGRID) [PMID 28514442, 33961781]; MED21 (BioGRID) [PMID 33961781]; NDUFV3 (BioGRID) [PMID 33961781]; NPHP3 (IntAct/BioGRID) [PMID 27173435]; PDE9A (IntAct/BioGRID) [PMID 27173435]; PTP4A1 (BioGRID) [PMID 33961781]; REL (BioGRID) [PMID 25416956]; SLC25A41 (IntAct/BioGRID) [PMID 28514442, 33961781]; TIGD5 (IntAct/BioGRID) [PMID 28514442, 33961781]; UNC119 (IntAct/BioGRID) [PMID 26186194, 28514442, 33961781]; ZDHHC23 (BioGRID) [PMID 33961781].